Organism: Mus musculus
Source: Gene Ontology annotations
Aspect: biological process
Evidence codes: IMP mutant phenotype

Genes annotated directly (1):
- Fxyd2 (FXYD domain-containing ion transport regulator 2): acts upstream of or within, IMP PMID:15755730

Further genes annotated to more specific terms (13):
- Chp1 (calcineurin-like EF hand protein 1)
- Cnksr3 (Cnksr family member 3)
- Dnm2 (dynamin 2)
- Fgf12 (fibroblast growth factor 12)
- Fgf13 (fibroblast growth factor 13)
- Gper1 (G protein-coupled estrogen receptor 1)
- Kcnq1 (potassium voltage-gated channel, subfamily Q, member 1)
- Kif5b (kinesin family member 5B)
- Scn1b (sodium channel, voltage-gated, type I, beta)
- Tesc (tescalcin)
- Tmem168 (transmembrane protein 168)
- Wnk2 (WNK lysine deficient protein kinase 2)
- Wnk3 (WNK lysine deficient protein kinase 3)

GO term: regulation of sodium ion transmembrane transporter activity
Any process that modulates the frequency, rate or extent of sodium ion transmembrane transporter activity.
Identifier: GO:2000649
Synonyms: regulation of sodium transporter activity
Parent terms: is a regulation of transmembrane transporter activity; is a regulation of sodium ion transmembrane transport
Child terms with annotated genes: regulation of P-type sodium:potassium-exchanging transporter activity (2); regulation of voltage-gated sodium channel activity (7); positive regulation of sodium ion transmembrane transporter activity (10)
